Organism: Mus musculus
Source: CellMarker 2.0
Tissue: Spleen
Condition: normal

Marker genes (6):
- Cd3e (CD3 antigen, epsilon polypeptide): reported as CD3; company (PMID )
- Fcgr3 (Fc receptor, IgG, low affinity III): reported as CD16; company (PMID )
- granzyme: company (PMID )
- Klrb1c (killer cell lectin-like receptor subfamily B member 1C): reported as NK1.1; company (PMID )
- Ncam1 (neural cell adhesion molecule 1): reported as CD56; company (PMID )
- Ptprc (protein tyrosine phosphatase receptor type C): company (PMID )

Cell type: Natural killer T (NKT) cell, Spleen
Cell Ontology: CL:0000623
